receptor ligand activity
Gallus gallus, Gene Ontology annotations

The activity of a gene product that interacts with a receptor to effect a change in the activity of the receptor. Ligands may be produced by the same cell that expresses the receptor. Ligands may also be expressed at the plasma membrane of an adjacent cell (e.g. Notch ligands) or be secreted and diffuse extracellularly from their point of origin to the receiving cell (e.g. interleukins).

Identifier: GO:0048018
Synonyms: signaling receptor ligand activity
Parent terms: is a signaling receptor activator activity
Child terms with annotated genes: opioid peptide activity (3); cytokine activity (126); hormone activity (87); growth factor activity (90); morphogen activity (3); chemoattractant activity (24); chemorepellent activity (29); neuropeptide activity (24)
Aspect: molecular function
Evidence codes: IBA biological aspect of ancestor; IDA direct assay; IEA electronic annotation; ISS sequence or structural similarity

Genes annotated directly (2):
- GH (growth hormone): enables, IDA (occurs in uterine tube magnum) PMID:24744268
- EFNA5 (ephrin A5): enables, IEA; ISS

Genes annotated directly: enables, IEA (52):
LAMA5 C1QTNF8 EREG APP LGI1 NXNL1 WNT7B GCG WNT9B EGF NRG4 NRG3 DLL4 SEMA3E IGFBP5 SST1 HBEGF WNT8A WNT8B TNFSF11 IGF2 LAMB1 F2RL2 RELN ANGPT2
SEMA4D A0A8V0XI19 APOA1 MMRN2 LRPAP1 LOC101750739 FN1 NRG1 SST7 BTC IGF1 APOB WNT2 EPGN SEMA6D PTH PENK SFRP2 PECAM1 TGFA GPNMB CLU BMP2 DLL1 A0A8V0X8L8
HSPA8 LAMA1

Genes annotated directly: enables, IBA (41):
A0A8V0X186 A0A8V0X4K5 A0A8V0X4T0 A0A8V0X6J6 A0A8V0X6W0 A0A8V0X6W5 A0A8V0XA14 A0A8V0XE51 A0A8V0XS33 A0A8V0XU73 BLEC1 BLEC3 C1QA C1QTNF2 C1QTNF5 C1QTNF7 CD274 CD80 CD86 COL8A2 KAZALD1 LOC100857714 LOC101747821 LOC121106949 LOC121113327
LOC121113331 LOC121113333 LOC396098 LOC769726 MMRN1 NBL1 PDCD1LG2 SLAMF1 TAFA3 YLEC12 YLEC44 YLEC46 YLEC50 YLEC53 YLEC62 YLEC8

Genes annotated directly: enables, IBA; IEA (5):
GAS6, GREM1, IGFBP7, NTS, TAFA4

Further genes annotated to more specific terms (285):
AvBD7, IFNW1, BMP6, NMU, TSHB, A0A8V0XIK0, SCT, TNFSF15, ANGPTL3, CCL36, IL26, LOC121107581, IL22, NAMPTP1, P46157, SEMA6C, SEMA4B, INS, BMP3, VEGFC, CNTFR, LEP, A0A8V0YIF6, INHBB, LOC107049570,
BMP8A, GRP, SEMA5A, LOC107054855, HGF, IL13, EDN2, GDNF, IL12B2, PDGFA, CCL17, IL1B, AMH, BMP7, NMB, CCLI8, CXCL12, LOC121110414, ASIP, A0A8V0ZHG0, LOC107055197, IL16, BDNF, IL10, FBN2,
FLRT3, C1QTNF9B, INHBE, CNP1, A0A8V0XMR8, SEMA3DL, AvBD9, TNFSF8, NPPA, LOC100858942, SCG2, ADM, VIP, SEMA7A, FASLG, OSTN, NGF, MLN, FGF19, LOC112532694, GDF11, SEMA3G, OSGIN1, AvBD8, PDGFB,
PDYN, FAM132A, WNT11B, TGFB1, SEMA4G, OXT, IFNA3, FGF1, TNFSF13B, FGF10, IFNL3A, A0A8V0ZGI1, CSF3, SEMA6A, SEMA6B, GHRH, CGA, PRL, WNT9A, IL6, VEGFA, A0A8V0ZUU8, ALKAL2, CARTPT, GIP,
GDF6, LOC100859819, A0A8V0YIQ0, TRH, TNFSF10, CER1, RABEP1, LITAF, PTN, IL23A, IL12A, CXCL13L1, GDF9, ARTN, IL17A, A0A8V0Y5L9, SHH, CRLF2, FAM3D, COLEC10, PDGFC, HMGB2, CNP3, NRTN, CCL5,
CXCL13, KNG1, AGRP, LOC107049953, STC2, LEFTY1, GHRL, FGF9, NDP, GDF15, IL17F, SEMA3B, TGFB2, LGALS3, SEMA3D, NPY, LOC107049250, A0A8V0XH48, GDF2, POMC, FGF18, FGF16, GAL, CLCF1, MRPS26,
SEMA3F, AvBD3, CXCL13L3, A0A3Q2TUG5, LOC396365, DEFB4A, IL5, INHBA, WNT6, LOC121111891, PMCH, CXCL21, WNT5B, CXCL14, FGF8, PDGFD, IL7, IL6ST, INHA, FGF4, GDF3, CCLL33, GDF10, ADIPOQ, HOMER3,
WNT4, FAM3C, CX3CL1, GNRH1, FSHB, CXCL8, THPO, EPHA7, LIFR, CRH, IL15, A0A8V1AI14, FGF6, FGF2, IL8L1, FGF14, MDK, MIF, A0A8V0Y5K4, NODAL, PRLHL, FGF3, UCN3, FGF12, AvBD6,
SPX, LOC112531842, AVP, AvBD1, CSF1, CNTF, PRLH, FGF22, NPS, SEMA5B, LOC121106526, BMP4, EDA, C7orf50, RNP, INFG, APLN, CCL20, A0A8V0Y6T1, IL8L2, FGF7, ALKBH1, IAPP, PRL2, BMP10,
STC1, AvBD5, CCL4, TGFB3, CCL30B, CCL30A, VEGFD, EDN3, SEMA3A, GDF5, CCL19, CALCA, JAG2, SLIT2, FGF20, GPHB5, NPFF, LOC776018, ADMP, FBN1, MSTN, SEMA3C, IHH, BMP15, OSGIN2,
IL18, WNT3A, HCRT, ADCYAP1, LIF, A0A8V0YVQ4, WNT2B, CCL29, NPVF, FGF23, PYY, WNT11, CD40LG, BMP5, LOC768614, A0A8V0YCC8, IFNKL1, AGT, IL12B, CCN3, CCK, BGLAP, FGF13, RLN3, NPPC,
AvBD4, IL4, A0A8V0X8E4, PTHLH, FAM3B, FLRT2, PGF, LOC100858177, CCL31, PNOC
